Organism: Candida dubliniensis CD36
Source: Gene Ontology annotations
Aspect: biological process
Evidence codes: IEA electronic annotation

Genes annotated directly (1):
- CD36_05790 (uncharacterized protein): acts upstream of or within, IEA

GO term: double-strand break repair via single-strand annealing, removal of nonhomologous ends
During DSBR via single-strand annealing, the removal of nonhomologous sequences at the broken 3' single-strand DNA end before DNA repair synthesis can occur.
Identifier: GO:0000736
Parent terms: is a removal of nonhomologous ends; part of double-strand break repair via single-strand annealing
